autosomal dominant intellectual developmental disorder 36
Drosophila melanogaster, Alliance of Genome Resources disease annotations

An autosomal dominant intellectual developmental disorder that has material basis in an autosomal dominant mutation of the PPP2R1A gene on chromosome 19q13.41.

Identifier: DOID:0070066
Synonyms: autosomal dominant mental retardation 36; autosomal dominant non-syndromic intellectual disability 36; HJS2; Houge-Janssens syndrome 2; MICROCEPHALY-CORPUS CALLOSUM HYPOPLASIA-INTELLECTUAL DISABILITY-FACIAL DYSMORPHISM SYNDROME; MRD36
Parent terms: is a autosomal dominant intellectual developmental disorder; is a Houge-Janssens Syndrome
Evidence codes: IEA electronic annotation

Associated genes (1):
- Pp2A-29B (Protein phosphatase 2A at 29B): implicated via orthology, IEA based on PPP2R1A (Hsa)
